# LEUTX (leucine twenty homeobox)

Organism: Homo sapiens
Source: ChEA3 tissue library, ovary
Content: genes co-expressed with the factor in samples of this tissue

Co-expressed genes (300):
RP1-48J14.1, OR4Q2, RPL12P5, TPRX1P1, RP3-389A20.2, RP11-96J15.1, AC092646.1, ACTN4P2, EXOSC3P2, RP11-359I18.1, VN1R20P, RP11-822E23.4, HMGB1P35, HOXC12, KRT18P67, PROP1, TSEN2P1, OR5A2, RP11-597A11.3, TAS2R60, SGCG, RBMS1P1, MTCYBP5, RP4-604A21.1, RP1-34L19.1,
CH507-210P18.3, COX6A2, PPP1R11P2, TRAV21, GHSR, RP11-462H3.2, AC026248.1, SIRT4, RP11-566K11.2, RP11-101E5.7, NDUFA9P1, SOX5P1, RP11-534L6.3, RP5-892F13.2, TP53TG3C, TP53TG3E, RP11-613E4.5, AC103564.6, VDAC1P12, FYRD1, ENTPD4, RP11-157G21.2, NLRP5, SIGLEC22P, EIF4EP5,
AC069513.1, OR51B4, OSTF1P1, RPL13AP6, BRD7P1, CCDC187, CRIPTOP7, RP11-144O23.22, DBN1, PIGV, CTD-2132N18.3, MTND5P16, HS1BP3, RP11-33I11.3, CYP4F35P, ATP5MC1P7, GS1-115G20.2, CDK15, EEF1A1P32, RP11-75L1.2, TAS2R4, FAM81A, AC073850.6, SPEM1, GU182352.1,
TPM3P8, SMARCE1P5, OR8B7P, OR4F13P, BNIP5, ZNF354A, DYNLL1P3, RP11-312J18.3, WDR82P1, BCL2L2, RP11-120K18.3, TSNAX, RP11-807E13.3, DNAH17, USP17L17, LPAR6, GAB1, DNAH2, REL, L34079.2, DECR2, MTM1, AC087499.7, SLC9A5, OR1H1P,
FFAR4, DCAF8, SNX31, TAF9BP1, HSD3B7, RP5-836E8.1, RP11-488L18.3, LLNLF-176F2.1, AC008850.3, GLRX3P2, RP11-568J23.1, CLEC3B, CLVS2, RP11-1166P10.1, ZNF614, SUMO1P4, SMAD9, CCL13, FGL2, PLEKHG3, MTRF1LP2, FATE1, RP1-228P16.7, IGLV4-60, GJA4,
EFCAB13, CLNK, SLFNL1, EXOC6, CEACAMP10, SCAND2P, GBGT1, RP11-586D19.1, UTP14A, NOL3, ANKRD17, SAMD3, PSMG4, VIPR1, IL17RA, SLC9A4, WFDC8, COL27A1, AP000687.1, RP11-613M10.9, MPO, RGS8, RABEPK, MUC5AC, KRT8P48,
ATG4C, ZFP14, KRT8P37, CCNJL, RP11-493E3.1, RNF215, EIF4A1P1, LYPLA2P1, ZNF524, CALML5, TRBV7-2, MTND2P29, VGLL3, YY2, CLEC10A, TPRXL, RPS3AP5, GUSBP12, CCDC140, USP17L21, LYVE1, GDI2P2, NEUROD4, C3AR1, SRP54-AS1,
PNMA5, TNPO1, SERPINB11, AXDND1, PMM1, SCIMP, ALOX15B, PTMAP8, FIP1L1, RPS2P1, NXPH3, PLIN2, ST20, FPR2, HLA-W, SH2D1A, SLC9A6, RP11-160C18.2, LDLRAD2, CABP1, AL590235.1, TCL1A, CDK5R1, SMARCAL1, TMEM255A,
HADHB, MARCHF1, IL3RA, SCARA5, TNFRSF11A, FRRS1L, REXO1L12P, TRA2A, STRA8, IGHV3-19, RP11-498E11.2, DONSON, PROSER3, SPRYD7, ZNF615, GINS4, AP2A2, AKR1B15, EIF2AK3, RPSAP45, HNRNPA1P70, TNRC18P1, ZSCAN5B, ZNF764, ANGPT2,
RP11-325P15.1, RPL23AP66, ABCF1, CTNNBL1, PDE11A, NPM1P41, RP11-467L19.11, USP37, TSPAN19, SRRM1, C22orf39, ZNF224, RP11-665C16.9, NOD1, TUBGCP3, NFKB1, XPNPEP2, CCDC197, C2CD3, USP17L20, USP17L13, CHCHD7, CCDC174, IL10RA, DXO,
MORF4L1P1, FCHSD1, SLC68A1, CLPSL1, RAB40AL, PRKG1, SLC16A14P1, NHSL1, CHRNA2, TRGV9, SMC1A, LDHBP1, ARHGAP25, UBE2V1P2, LCN6, ATF2, RPS6KC1, METTL2A, EBF2, KRT18P18, MRGBP, ACOT13, RP4-539M6.19, ACTL11P, KLF2P4,
TMEM204, FER1L5, CAPN9, ACTBP1, ANKRD39, ASNSP6, PNPLA8, AK7, CCNB3P1, HSPA7, CFD, RP11-286H14.4, EFS, RP11-34P13.15, NDUFA5P11, IGHV1OR15-3, ABC7-42404400C24.1, EP400P1, CHD2, MTSS1, SLC16A2, LRRC49, KLHDC8B, RP11-277P12.6, SMIM29
